Organism: Schizosaccharomyces pombe
Source: PomBase single-locus phenotype annotations

Genes whose perturbation gives this phenotype (2):
- mei2 (RNA-binding protein Mei2): mei2delta (deletion, Western blot assay) PMID:22144909
- ste11 (DNA-binding transcription factor Ste11): ste11delta (deletion, Western blot assay) PMID:22144909

Phenotype: normal phosphorylation of RNA polymerase II C-terminal domain serine 2 residues during nitrogen starvation
A cellular process phenotype in which the phosphorylation of the serine residue at position 2 within one or more copies of the heptapeptide repeat (YSPTSPS) of the C-terminal domain of RNA polymerase II normal (i.e. indistinguishable from wild type) when the cell is subject to nitrogen starvation.
Identifier: FYPO:0005040
Synonyms: normal phosphorylation of RNA polymerase II C-terminal domain serine 2 residues during nitrogen deprivation; normal phosphorylation of RNA polymerase II CTD serine 2 residues during nitrogen depletion
Parent terms: is a normal protein phosphorylation during nitrogen starvation
